Gene set: fatigable weakness
Species: Homo sapiens
Database: Harmonizome dataset HPO Gene-Disease Associations
Description: A type of weakness that occurs after a muscle group is used and lessens if the muscle group has some rest. That is, there is diminution of strength with repetitive muscle actions. (Human Phenotype Ontology, HP_0003473)
Link: http://compbio.charite.de/hpoweb/showterm?id=HP:0003473
Set type: phenotype
Association: gene-phenotype associations by mapping disease genes to disease phenotypes
Measurement: association by data aggregation

Genes (14):
DOK7 CHAT CHRNB1 CHRNA1 CHRNE RAPSN SCN4A COLQ KRT5 PLEC MUSK KRT14 CHRND GFPT1
